microRNA set: Epithelial cell signaling in Helicobacter pylori infection
Species: Homo sapiens
Database: miEAA, KEGG mature

microRNAs (1001):
hsa-miR-132-3p, hsa-miR-216b-5p, hsa-miR-4425, hsa-miR-3614-5p, hsa-miR-6799-5p, hsa-miR-6805-5p, hsa-miR-423-5p, hsa-miR-583, hsa-miR-1288-5p, hsa-miR-485-5p, hsa-miR-660-3p, hsa-miR-6773-3p, hsa-miR-1208, hsa-miR-6895-5p, hsa-miR-4284, hsa-miR-6722-5p, hsa-miR-377-5p, hsa-miR-4433a-5p, hsa-miR-6843-3p, hsa-miR-1-3p, hsa-miR-6875-3p, hsa-miR-4726-5p, hsa-miR-107, hsa-miR-4789-3p, hsa-miR-575,
hsa-miR-3179, hsa-miR-624-3p, hsa-miR-4278, hsa-miR-651-3p, hsa-miR-129-5p, hsa-miR-6501-5p, hsa-miR-4292, hsa-miR-8060, hsa-miR-6883-3p, hsa-miR-548i, hsa-miR-520a-3p, hsa-miR-4795-3p, hsa-miR-6759-3p, hsa-let-7d-5p, hsa-miR-302d-3p, hsa-miR-302c-5p, hsa-miR-520c-3p, hsa-miR-643, hsa-miR-19a-3p, hsa-miR-20b-5p, hsa-miR-3617-5p, hsa-miR-6878-5p, hsa-miR-142-5p, hsa-miR-10a-5p, hsa-miR-4693-3p,
hsa-miR-6851-3p, hsa-miR-219a-5p, hsa-miR-6867-5p, hsa-miR-6769b-5p, hsa-miR-153-5p, hsa-miR-542-5p, hsa-miR-6865-5p, hsa-miR-4325, hsa-miR-491-5p, hsa-miR-302b-3p, hsa-miR-204-5p, hsa-miR-144-5p, hsa-miR-545-5p, hsa-miR-4524a-5p, hsa-miR-449c-5p, hsa-miR-6513-3p, hsa-miR-6500-3p, hsa-miR-525-5p, hsa-miR-668-3p, hsa-miR-32-3p, hsa-miR-4799-5p, hsa-miR-324-3p, hsa-miR-887-5p, hsa-miR-6082, hsa-miR-124-3p,
hsa-miR-6848-3p, hsa-miR-9-5p, hsa-miR-29c-3p, hsa-miR-6883-5p, hsa-miR-449b-5p, hsa-miR-1915-3p, hsa-miR-6086, hsa-miR-4710, hsa-miR-6511a-5p, hsa-miR-548ac, hsa-miR-5698, hsa-miR-4306, hsa-miR-4735-5p, hsa-miR-7154-5p, hsa-miR-411-3p, hsa-miR-6732-3p, hsa-miR-361-5p, hsa-miR-548x-5p, hsa-miR-1908-5p, hsa-miR-30e-3p, hsa-miR-548z, hsa-miR-670-3p, hsa-miR-6826-5p, hsa-miR-26a-5p, hsa-miR-891a-3p,
hsa-miR-9-3p, hsa-miR-374b-3p, hsa-miR-548d-3p, hsa-miR-588, hsa-miR-664a-3p, hsa-miR-208b-3p, hsa-miR-125a-3p, hsa-miR-130a-3p, hsa-miR-4643, hsa-miR-497-5p, hsa-miR-3150a-3p, hsa-miR-520b-3p, hsa-miR-4778-3p, hsa-miR-765, hsa-miR-548ae-3p, hsa-miR-4764-3p, hsa-miR-663a, hsa-miR-30c-5p, hsa-miR-6512-5p, hsa-miR-27a-5p, hsa-miR-411-5p, hsa-miR-155-5p, hsa-miR-382-5p, hsa-miR-8063, hsa-miR-665,
hsa-miR-4330, hsa-miR-130a-5p, hsa-miR-6785-5p, hsa-miR-4458, hsa-miR-6129, hsa-miR-548t-5p, hsa-miR-298, hsa-miR-526b-3p, hsa-miR-4765, hsa-miR-92a-2-5p, hsa-miR-410-3p, hsa-miR-138-5p, hsa-miR-6814-5p, hsa-miR-582-5p, hsa-miR-6726-5p, hsa-miR-95-5p, hsa-miR-4433b-5p, hsa-miR-135a-5p, hsa-miR-181b-3p, hsa-miR-188-5p, hsa-miR-8485, hsa-miR-4287, hsa-miR-671-5p, hsa-miR-6820-3p, hsa-miR-4688,
hsa-miR-4435, hsa-miR-519a-3p, hsa-miR-6731-5p, hsa-miR-6076, hsa-miR-371b-5p, hsa-miR-601, hsa-miR-16-2-3p, hsa-miR-342-3p, hsa-miR-6732-5p, hsa-miR-7162-5p, hsa-miR-8084, hsa-miR-6511b-5p, hsa-miR-26a-1-3p, hsa-miR-3126-5p, hsa-miR-3942-3p, hsa-miR-548x-3p, hsa-miR-548w, hsa-miR-30b-5p, hsa-miR-211-5p, hsa-miR-1306-3p, hsa-miR-8057, hsa-miR-340-5p, hsa-miR-1286, hsa-miR-6805-3p, hsa-miR-4525,
hsa-miR-6765-3p, hsa-miR-654-5p, hsa-miR-23b-3p, hsa-miR-548aj-5p, hsa-miR-196a-5p, hsa-miR-183-5p, hsa-miR-4716-3p, hsa-miR-7113-5p, hsa-miR-372-3p, hsa-miR-548s, hsa-miR-6825-5p, hsa-miR-26b-5p, hsa-miR-548bb-5p, hsa-miR-578, hsa-miR-5697, hsa-miR-3674, hsa-miR-4676-5p, hsa-miR-548e-3p, hsa-miR-7-1-3p, hsa-miR-151a-3p, hsa-miR-1178-5p, hsa-let-7c-5p, hsa-miR-7515, hsa-miR-873-5p, hsa-miR-4708-5p,
hsa-miR-4500, hsa-miR-642a-5p, hsa-miR-3650, hsa-miR-5572, hsa-miR-96-5p, hsa-miR-520h, hsa-miR-4434, hsa-miR-4762-5p, hsa-miR-559, hsa-miR-1284, hsa-miR-6780a-5p, hsa-miR-520e-3p, hsa-miR-29a-5p, hsa-let-7b-3p, hsa-miR-1297, hsa-miR-6892-3p, hsa-miR-126-5p, hsa-miR-5187-3p, hsa-miR-139-5p, hsa-miR-20a-5p, hsa-miR-3200-3p, hsa-miR-1468-3p, hsa-miR-1303, hsa-miR-4418, hsa-miR-3613-5p,
hsa-miR-3685, hsa-miR-2682-3p, hsa-miR-4731-3p, hsa-miR-4795-5p, hsa-miR-4680-5p, hsa-miR-330-3p, hsa-miR-3180-5p, hsa-miR-6502-3p, hsa-miR-6720-5p, hsa-miR-5187-5p, hsa-miR-4697-5p, hsa-miR-4320, hsa-miR-18a-5p, hsa-miR-3151-5p, hsa-miR-4728-5p, hsa-miR-3919, hsa-miR-7154-3p, hsa-miR-6735-5p, hsa-miR-6816-5p, hsa-miR-105-5p, hsa-miR-6875-5p, hsa-miR-4804-3p, hsa-miR-1228-3p, hsa-miR-7703, hsa-miR-1276,
hsa-miR-4664-5p, hsa-miR-342-5p, hsa-miR-15b-5p, hsa-miR-4423-3p, hsa-miR-7855-5p, hsa-miR-548h-5p, hsa-miR-3175, hsa-miR-195-3p, hsa-miR-148a-3p, hsa-miR-634, hsa-miR-149-3p, hsa-miR-1207-5p, hsa-miR-4644, hsa-miR-6819-3p, hsa-miR-4632-5p, hsa-miR-4293, hsa-miR-3690, hsa-miR-30c-2-3p, hsa-miR-4262, hsa-miR-2115-3p, hsa-miR-603, hsa-miR-145-5p, hsa-miR-4731-5p, hsa-miR-4735-3p, hsa-miR-3662,
hsa-miR-509-5p, hsa-miR-4635, hsa-miR-6737-5p, hsa-miR-1321, hsa-miR-1-5p, hsa-miR-29a-3p, hsa-miR-5695, hsa-miR-6848-5p, hsa-miR-3155b, hsa-miR-548j-3p, hsa-miR-507, hsa-miR-885-5p, hsa-miR-4719, hsa-miR-2681-5p, hsa-miR-891a-5p, hsa-miR-3689a-3p, hsa-miR-3147, hsa-miR-4478, hsa-miR-6165, hsa-miR-374a-5p, hsa-miR-5685, hsa-miR-4430, hsa-let-7f-2-3p, hsa-miR-484, hsa-miR-6870-3p,
hsa-miR-3680-3p, hsa-miR-6746-5p, hsa-miR-369-3p, hsa-miR-7107-5p, hsa-miR-224-3p, hsa-miR-212-3p, hsa-miR-27b-3p, hsa-miR-6726-3p, hsa-miR-764, hsa-miR-1226-5p, hsa-miR-504-5p, hsa-miR-6760-5p, hsa-miR-3140-5p, hsa-miR-5008-5p, hsa-miR-4328, hsa-miR-2467-3p, hsa-miR-1236-3p, hsa-miR-513c-3p, hsa-miR-4647, hsa-miR-4717-3p, hsa-miR-520d-5p, hsa-miR-3161, hsa-miR-92a-1-5p, hsa-miR-513b-5p, hsa-miR-5580-5p,
hsa-miR-6758-5p, hsa-miR-4773, hsa-miR-486-3p, hsa-miR-4793-5p, hsa-miR-17-5p, hsa-miR-5700, hsa-miR-30e-5p, hsa-miR-33a-5p, hsa-miR-409-3p, hsa-miR-1183, hsa-miR-516a-3p, hsa-miR-4802-3p, hsa-miR-6864-3p, hsa-miR-3941, hsa-miR-4690-3p, hsa-miR-93-3p, hsa-miR-4784, hsa-miR-6849-5p, hsa-miR-6823-5p, hsa-miR-558, hsa-miR-6876-5p, hsa-miR-519d-5p, hsa-miR-365a-3p, hsa-miR-766-5p, hsa-miR-202-3p,
hsa-miR-3672, hsa-miR-186-5p, hsa-miR-324-5p, hsa-miR-4652-3p, hsa-miR-450a-1-3p, hsa-miR-527, hsa-miR-4786-5p, hsa-miR-125b-5p, hsa-miR-548d-5p, hsa-miR-5091, hsa-miR-4423-5p, hsa-miR-3942-5p, hsa-miR-6842-3p, hsa-miR-4524b-5p, hsa-miR-3675-3p, hsa-miR-641, hsa-miR-30b-3p, hsa-miR-652-3p, hsa-miR-221-3p, hsa-miR-25-5p, hsa-miR-3143, hsa-miR-122-5p, hsa-miR-23c, hsa-miR-4708-3p, hsa-miR-6807-5p,
hsa-miR-6877-3p, hsa-miR-143-3p, hsa-miR-6717-5p, hsa-miR-4280, hsa-miR-655-3p, hsa-miR-31-5p, hsa-miR-4704-5p, hsa-miR-6873-5p, hsa-miR-367-5p, hsa-miR-1910-3p, hsa-miR-4701-5p, hsa-miR-208a-3p, hsa-miR-5692a, hsa-miR-373-3p, hsa-miR-98-5p, hsa-miR-4754, hsa-miR-6827-5p, hsa-miR-585-5p, hsa-miR-1304-3p, hsa-miR-133a-5p, hsa-miR-302f, hsa-miR-6760-3p, hsa-let-7a-5p, hsa-miR-373-5p, hsa-miR-6515-5p,
hsa-miR-4436b-3p, hsa-miR-4433a-3p, hsa-miR-194-5p, hsa-miR-1178-3p, hsa-miR-6856-5p, hsa-miR-30d-5p, hsa-miR-130b-3p, hsa-miR-3929, hsa-miR-4651, hsa-miR-519e-5p, hsa-miR-513a-3p, hsa-miR-204-3p, hsa-miR-6777-5p, hsa-miR-1262, hsa-miR-548az-3p, hsa-miR-6879-5p, hsa-miR-1298-5p, hsa-miR-5196-3p, hsa-miR-6743-5p, hsa-miR-215-3p, hsa-miR-383-3p, hsa-miR-7160-5p, hsa-miR-374c-5p, hsa-miR-384, hsa-let-7f-5p,
hsa-miR-570-3p, hsa-miR-6802-3p, hsa-miR-548aw, hsa-miR-5193, hsa-miR-30a-3p, hsa-miR-888-5p, hsa-miR-6811-5p, hsa-miR-548as-5p, hsa-miR-383-5p, hsa-miR-942-5p, hsa-miR-4755-3p, hsa-miR-5703, hsa-miR-365b-3p, hsa-miR-181b-5p, hsa-miR-4523, hsa-miR-10b-3p, hsa-miR-3124-3p, hsa-miR-302e, hsa-miR-5787, hsa-miR-548l, hsa-miR-216a-5p, hsa-miR-7847-3p, hsa-miR-6081, hsa-miR-6825-3p, hsa-miR-548ad-5p,
hsa-miR-5591-5p, hsa-miR-877-3p, hsa-miR-6791-5p, hsa-miR-6846-5p, hsa-miR-875-5p, hsa-miR-4469, hsa-miR-214-3p, hsa-miR-125a-5p, hsa-miR-489-3p, hsa-miR-5690, hsa-miR-3196, hsa-miR-3914, hsa-miR-34a-5p, hsa-miR-548am-3p, hsa-miR-6787-5p, hsa-miR-3681-5p, hsa-miR-6832-3p, hsa-miR-708-5p, hsa-miR-106a-5p, hsa-miR-3689c, hsa-miR-4432, hsa-miR-367-3p, hsa-miR-16-5p, hsa-miR-4505, hsa-miR-4703-3p,
hsa-miR-3612, hsa-miR-3606-3p, hsa-miR-3666, hsa-miR-122b-3p, hsa-miR-187-5p, hsa-miR-1827, hsa-miR-3622a-5p, hsa-miR-9500, hsa-miR-4704-3p, hsa-miR-873-3p, hsa-miR-3622b-5p, hsa-miR-379-3p, hsa-miR-6127, hsa-miR-1185-2-3p, hsa-miR-548y, hsa-miR-448, hsa-miR-548aq-5p, hsa-miR-4524a-3p, hsa-miR-183-3p, hsa-miR-590-3p, hsa-miR-3133, hsa-miR-3187-3p, hsa-miR-4724-5p, hsa-miR-6868-3p, hsa-miR-548e-5p,
hsa-miR-579-3p, hsa-miR-4761-3p, hsa-miR-4294, hsa-miR-181b-2-3p, hsa-miR-4768-3p, hsa-miR-8056, hsa-miR-4703-5p, hsa-miR-5589-5p, hsa-miR-508-3p, hsa-miR-548u, hsa-miR-3678-3p, hsa-miR-548c-5p, hsa-miR-544a, hsa-miR-212-5p, hsa-miR-4488, hsa-miR-451a, hsa-miR-6764-5p, hsa-miR-4510, hsa-miR-6801-5p, hsa-miR-200a-3p, hsa-miR-6088, hsa-miR-4744, hsa-miR-4455, hsa-miR-4452, hsa-miR-548au-5p,
hsa-miR-4662b, hsa-miR-4524b-3p, hsa-miR-429, hsa-miR-203a-3p, hsa-miR-181c-5p, hsa-let-7e-5p, hsa-miR-15a-5p, hsa-miR-6499-3p, hsa-miR-301b-3p, hsa-miR-3162-5p, hsa-miR-6794-5p, hsa-miR-3926, hsa-miR-5011-3p, hsa-miR-185-5p, hsa-miR-4438, hsa-miR-4646-5p, hsa-miR-4649-3p, hsa-miR-1470, hsa-miR-6797-3p, hsa-miR-423-3p, hsa-miR-181a-5p, hsa-miR-4761-5p, hsa-miR-137-3p, hsa-miR-3155a, hsa-miR-3691-3p,
hsa-miR-642b-5p, hsa-miR-199a-3p, hsa-miR-5589-3p, hsa-miR-32-5p, hsa-miR-503-5p, hsa-miR-5002-5p, hsa-miR-103a-3p, hsa-miR-4797-5p, hsa-miR-302d-5p, hsa-miR-377-3p, hsa-miR-3916, hsa-miR-103a-2-5p, hsa-miR-1273h-5p, hsa-miR-1237-3p, hsa-miR-186-3p, hsa-miR-6506-5p, hsa-miR-497-3p, hsa-miR-2276-5p, hsa-miR-138-1-3p, hsa-miR-548b-5p, hsa-miR-6894-5p, hsa-miR-338-5p, hsa-miR-4778-5p, hsa-miR-6866-3p, hsa-miR-433-3p,
hsa-miR-4666b, hsa-miR-20a-3p, hsa-miR-6866-5p, hsa-miR-21-3p, hsa-let-7g-3p, hsa-miR-548ah-3p, hsa-miR-6859-5p, hsa-miR-3622a-3p, hsa-miR-421, hsa-miR-4747-5p, hsa-miR-3202, hsa-miR-4530, hsa-miR-6795-5p, hsa-miR-5692c, hsa-miR-1914-3p, hsa-miR-4305, hsa-miR-548az-5p, hsa-miR-6840-3p, hsa-miR-548ak, hsa-miR-496, hsa-miR-198, hsa-miR-4659a-3p, hsa-miR-5582-5p, hsa-miR-4685-3p, hsa-miR-548f-3p,
hsa-miR-19b-3p, hsa-miR-449a, hsa-miR-1343-5p, hsa-miR-3913-5p, hsa-miR-6731-3p, hsa-miR-193b-3p, hsa-miR-6504-3p, hsa-miR-3686, hsa-miR-4677-3p, hsa-miR-2110, hsa-miR-6747-5p, hsa-miR-155-3p, hsa-miR-6807-3p, hsa-miR-5000-3p, hsa-miR-4747-3p, hsa-miR-4774-3p, hsa-miR-374a-3p, hsa-miR-4707-3p, hsa-miR-1236-5p, hsa-miR-4311, hsa-miR-599, hsa-miR-574-3p, hsa-miR-6771-3p, hsa-miR-143-5p, hsa-miR-548t-3p,
hsa-miR-616-5p, hsa-miR-6757-3p, hsa-miR-3164, hsa-miR-6133, hsa-miR-3148, hsa-miR-519b-3p, hsa-miR-4252, hsa-miR-6797-5p, hsa-miR-8082, hsa-miR-650, hsa-miR-300, hsa-miR-5691, hsa-miR-586, hsa-miR-548an, hsa-miR-5196-5p, hsa-miR-675-5p, hsa-miR-4300, hsa-miR-29b-3p, hsa-miR-4715-3p, hsa-miR-520g-3p, hsa-miR-8061, hsa-miR-1283, hsa-miR-591, hsa-miR-4722-5p, hsa-miR-3180-3p,
hsa-miR-499a-3p, hsa-miR-4775, hsa-miR-6794-3p, hsa-miR-1224-3p, hsa-miR-425-3p, hsa-miR-5693, hsa-miR-3184-5p, hsa-miR-144-3p, hsa-miR-4537, hsa-miR-548aq-3p, hsa-miR-6793-3p, hsa-miR-4420, hsa-miR-488-5p, hsa-miR-7-5p, hsa-miR-625-5p, hsa-miR-302c-3p, hsa-miR-6513-5p, hsa-miR-3688-3p, hsa-miR-1237-5p, hsa-miR-3134, hsa-miR-4712-3p, hsa-miR-548aa, hsa-miR-4454, hsa-miR-4770, hsa-miR-3152-5p,
hsa-miR-92a-3p, hsa-miR-6867-3p, hsa-miR-548am-5p, hsa-miR-425-5p, hsa-miR-33b-5p, hsa-miR-512-3p, hsa-miR-5696, hsa-miR-6508-3p, hsa-miR-3691-5p, hsa-miR-548bb-3p, hsa-miR-450b-5p, hsa-miR-548o-5p, hsa-miR-4254, hsa-miR-6721-5p, hsa-miR-335-3p, hsa-miR-199a-5p, hsa-miR-222-3p, hsa-miR-548a-5p, hsa-miR-5587-5p, hsa-miR-548ae-5p, hsa-miR-1233-5p, hsa-miR-3160-3p, hsa-miR-577, hsa-miR-574-5p, hsa-miR-573,
hsa-miR-6881-3p, hsa-miR-6886-3p, hsa-miR-5580-3p, hsa-miR-548h-3p, hsa-miR-27a-3p, hsa-miR-6845-3p, hsa-miR-4736, hsa-miR-4316, hsa-miR-802, hsa-miR-6863, hsa-miR-6771-5p, hsa-miR-4279, hsa-miR-548a-3p, hsa-miR-4534, hsa-miR-6779-5p, hsa-miR-576-5p, hsa-miR-877-5p, hsa-miR-215-5p, hsa-miR-6501-3p, hsa-miR-552-5p, hsa-miR-541-3p, hsa-miR-142-3p, hsa-miR-224-5p, hsa-miR-133b, hsa-miR-30a-5p,
hsa-miR-532-5p, hsa-miR-128-3p, hsa-miR-542-3p, hsa-miR-1294, hsa-miR-3154, hsa-miR-146b-5p, hsa-miR-193a-3p, hsa-miR-4282, hsa-miR-548ar-5p, hsa-miR-2054, hsa-miR-16-1-3p, hsa-miR-6763-5p, hsa-miR-6855-5p, hsa-miR-519c-3p, hsa-miR-6798-5p, hsa-miR-518a-5p, hsa-miR-24-3p, hsa-miR-4720-3p, hsa-miR-8055, hsa-miR-323b-3p, hsa-miR-18a-3p, hsa-miR-3910, hsa-miR-6882-5p, hsa-miR-4801, hsa-miR-3180,
hsa-miR-30d-3p, hsa-miR-920, hsa-miR-4465, hsa-miR-3135b, hsa-miR-1249-5p, hsa-miR-516b-5p, hsa-miR-8053, hsa-miR-892b, hsa-miR-4261, hsa-miR-4727-3p, hsa-miR-6884-5p, hsa-miR-101-3p, hsa-miR-3622b-3p, hsa-miR-30c-1-3p, hsa-miR-192-5p, hsa-miR-1261, hsa-miR-7106-5p, hsa-miR-3137, hsa-miR-524-5p, hsa-miR-150-5p, hsa-miR-205-5p, hsa-miR-8085, hsa-miR-4517, hsa-miR-5195-3p, hsa-miR-450a-2-3p,
hsa-miR-149-5p, hsa-miR-6130, hsa-miR-23a-3p, hsa-miR-3652, hsa-miR-1250-3p, hsa-miR-658, hsa-miR-339-3p, hsa-miR-141-3p, hsa-miR-6504-5p, hsa-miR-4680-3p, hsa-miR-6849-3p, hsa-miR-3162-3p, hsa-miR-6857-5p, hsa-miR-4426, hsa-miR-887-3p, hsa-miR-499b-3p, hsa-miR-519d-3p, hsa-miR-1277-5p, hsa-miR-8065, hsa-miR-217-5p, hsa-miR-548g-5p, hsa-miR-5089-5p, hsa-miR-526b-5p, hsa-miR-1248, hsa-miR-181d-5p,
hsa-miR-548o-3p, hsa-miR-455-3p, hsa-miR-3064-3p, hsa-miR-34b-5p, hsa-miR-146a-5p, hsa-miR-548v, hsa-miR-140-5p, hsa-miR-4756-5p, hsa-miR-548ay-5p, hsa-miR-6818-3p, hsa-miR-4639-3p, hsa-miR-7113-3p, hsa-miR-548ap-5p, hsa-miR-381-3p, hsa-miR-6512-3p, hsa-miR-3130-3p, hsa-miR-6822-3p, hsa-miR-520a-5p, hsa-miR-181a-2-3p, hsa-miR-4668-5p, hsa-miR-329-3p, hsa-miR-4482-3p, hsa-miR-1207-3p, hsa-miR-516b-3p, hsa-miR-4295,
hsa-miR-483-3p, hsa-miR-608, hsa-miR-374b-5p, hsa-miR-3163, hsa-miR-92b-3p, hsa-miR-628-5p, hsa-let-7b-5p, hsa-miR-4696, hsa-miR-564, hsa-miR-5739, hsa-miR-320a-3p, hsa-miR-1234-3p, hsa-miR-6768-3p, hsa-miR-4695-5p, hsa-miR-769-3p, hsa-miR-6819-5p, hsa-miR-548f-5p, hsa-miR-1257, hsa-miR-760, hsa-miR-548ap-3p, hsa-miR-3185, hsa-miR-633, hsa-miR-6812-5p, hsa-miR-6516-5p, hsa-miR-3064-5p,
hsa-miR-3177-3p, hsa-miR-6077, hsa-miR-22-3p, hsa-miR-5692b, hsa-miR-301a-3p, hsa-miR-92b-5p, hsa-miR-619-5p, hsa-miR-200c-3p, hsa-miR-3190-5p, hsa-miR-320e, hsa-miR-7159-3p, hsa-let-7i-5p, hsa-miR-3152-3p, hsa-miR-548aj-3p, hsa-miR-4739, hsa-miR-6749-3p, hsa-miR-3158-5p, hsa-miR-1247-3p, hsa-miR-6809-5p, hsa-miR-649, hsa-miR-5010-5p, hsa-miR-6769a-5p, hsa-miR-10a-3p, hsa-miR-6729-3p, hsa-miR-515-5p,
hsa-miR-548j-5p, hsa-miR-1323, hsa-miR-4659b-3p, hsa-miR-152-3p, hsa-miR-4476, hsa-miR-4436a, hsa-miR-466, hsa-miR-363-3p, hsa-miR-7150, hsa-miR-4726-3p, hsa-miR-451b, hsa-miR-136-5p, hsa-miR-375-3p, hsa-miR-6858-3p, hsa-miR-6885-3p, hsa-miR-6124, hsa-miR-4789-5p, hsa-miR-4691-5p, hsa-miR-302a-5p, hsa-miR-664b-3p, hsa-miR-6788-5p, hsa-miR-18b-5p, hsa-miR-196b-5p, hsa-miR-6836-3p, hsa-miR-6831-3p,
hsa-miR-5003-5p, hsa-miR-548c-3p, hsa-miR-3150b-3p, hsa-miR-106b-5p, hsa-miR-509-3-5p, hsa-miR-3665, hsa-miR-362-3p, hsa-miR-2861, hsa-miR-7843-5p, hsa-miR-6778-3p, hsa-miR-4466, hsa-miR-6853-5p, hsa-miR-1185-1-3p, hsa-miR-101-5p, hsa-miR-4760-5p, hsa-miR-3689b-3p, hsa-miR-1267, hsa-miR-6736-5p, hsa-miR-338-3p, hsa-miR-4317, hsa-miR-25-3p, hsa-miR-3609, hsa-miR-4480, hsa-miR-4766-5p, hsa-miR-195-5p,
hsa-miR-140-3p, hsa-let-7g-5p, hsa-miR-6740-5p, hsa-miR-3125, hsa-miR-130b-5p, hsa-miR-615-3p, hsa-miR-548ah-5p, hsa-miR-34c-5p, hsa-miR-520d-3p, hsa-miR-302a-3p, hsa-miR-4668-3p, hsa-miR-6887-5p, hsa-miR-4257, hsa-miR-1180-3p, hsa-miR-939-5p, hsa-miR-4701-3p, hsa-miR-223-3p, hsa-miR-219b-3p, hsa-miR-454-3p, hsa-miR-4487, hsa-miR-4260, hsa-miR-6810-5p, hsa-miR-5582-3p, hsa-miR-4496, hsa-miR-3121-5p,
hsa-miR-6792-3p, hsa-miR-3194-5p, hsa-miR-3170, hsa-miR-4783-5p, hsa-miR-302b-5p, hsa-miR-3122, hsa-miR-1249-3p, hsa-miR-6781-3p, hsa-miR-6815-5p, hsa-miR-4531, hsa-miR-206, hsa-miR-557, hsa-miR-522-3p, hsa-miR-548ar-3p, hsa-miR-548ab, hsa-miR-4763-3p, hsa-miR-21-5p, hsa-miR-7161-5p, hsa-miR-335-5p, hsa-miR-5683, hsa-miR-93-5p, hsa-miR-6890-5p, hsa-miR-6832-5p, hsa-miR-629-3p, hsa-miR-126-3p,
hsa-miR-34a-3p, hsa-miR-4506, hsa-miR-133a-3p, hsa-miR-3613-3p, hsa-miR-3934-5p, hsa-miR-7977, hsa-miR-499a-5p, hsa-miR-744-3p, hsa-miR-100-3p, hsa-miR-196b-3p, hsa-miR-3616-5p, hsa-miR-548n, hsa-miR-4258, hsa-miR-299-5p, hsa-miR-504-3p, hsa-miR-3178, hsa-miR-200b-3p, hsa-miR-7151-3p, hsa-miR-34b-3p, hsa-miR-4516, hsa-miR-218-5p, hsa-miR-27b-5p, hsa-miR-562, hsa-miR-6770-5p, hsa-miR-4709-3p,
hsa-miR-4640-5p
